GO term: negative regulation of viral process
Species: Rattus norvegicus
Database: Gene Ontology annotations
Description: Any process that stops, prevents, or reduces the frequency, rate or extent of a multi-organism process in which a virus is a participant.
Identifier: GO:0048525
Parent terms: is a negative regulation of biological process; is a regulation of viral process
Regulates: negatively regulates viral process
Child terms with annotated genes: negative regulation of viral transcription (6); negative regulation of viral genome replication (45); negative regulation by virus of viral protein levels in host cell (3); negative regulation of viral life cycle (9); negative regulation of fusion of virus membrane with host plasma membrane (1); negative regulation of viral translation (1)
Aspect: biological process
Evidence codes: ISO sequence orthology

Genes annotated directly (3):
- Apcs (amyloid P component, serum): involved in, ISO
- Crebbp (CREB binding lysine acetyltransferase): involved in, ISO
- Mbl2 (mannose binding lectin 2): involved in, ISO

Further genes annotated to more specific terms (62):
Adar Aicda Apobec3 Ark2n Banf1 Bst2 Ccl5 Ch25h Csnk2b Eif2ak2 Fam111a Hexim1 Hmga2 Hmox1 Ifih1 Ifit1 Ifitm1 Ifitm2 Ifitm3 Ifnb1 Ilf3 Inpp5k Isg15 Isg20 Larp7
Mavs Mx1 Mx2 N4bp1 Oas1a Oas1b Oas1d Oas1h Oas1i Oas2 Oas3 Oasl Oasl2 Plscr1 Ppia Ppial4d Prox1 Rnasel Rsad2 Samhd1 Setdb1 Shfl Slpi Sp100 Srpk1
Srpk2 Stat1 Stat4 Tnf Trim15 Trim28 Trim6 Ubp1 Vapb Zc3hav1 Zfp36 Znfx1
